# PRDM5 (PR/SET domain 5)

Organism: Homo sapiens
Source: ChEA3 tissue library, urinary
Content: genes co-expressed with the factor in samples of this tissue

Co-expressed genes (300):
AP002962.1, ZDHHC15, RP11-749H20.3, CYP46A1, CCDC169, IQCF3, FBXO15, CAPS2, PATE4, SUCLG2P4, NEGR1, EFCAB6, AC008072.1, CFAP69, TRAPPC3L, KCNV1, SLFN12L, GADL1, TPH2, EPPIN, INTU, POTEC, STK33, RPS4XP5, TEX9,
FER, VNN3P, C4BPB, TMC2, TECRL, ZNF670-ZNF695, TPRXL, LINC02898, ANKRD20A19P, ZNF480, RP11-536C10.3, AL023806.1, RP11-47I22.4, FGF13, ASB4, LECT2, ZSCAN30, SRD5A1, RGR, RP11-9J18.1, EFHC1, SHC4, MTRFR, IGFL4, MYLK3,
RP11-455G16.1, RGSL1, OR11A1, CSMD3, ZNF471, PGBD2, ARHGAP15, TTC7B, DDHD1, ZNF519, C12orf60, CCDC122, LCLAT1, RP11-402K9.1, TEX35, CCDC30, C8orf34, ALPK1, LCN15, FAM135B, SDCCAG8, EPS15P1, WFDC11, DYNAP, ADAM32,
C4orf17, AKR1B15, SPTLC3, ALG11, CTD-2311M21.2, SPATA6L, SULT1C5P, CCDC144A, NXNL2, HTRA4, PATE2, AC000367.1, RPL3L, CDKL3, CMSS1, NOPCHAP1, UNC80, HTN3, CYB5R4, POFUT3, PRDM7, TVP23A, FAM228B, LSAMP, EFCAB3,
ASTN2, RPAP2, SLC22A25, GALR1, FPGT-TNNI3K, NAV3, SCART1, ARHGEF9, CCDC125, RP11-407P18.1, RTKN2, PUS7L, STK3, DNAH11, AMN1, OPRM1, CSTPP1, CYB5R5, GYPE, CHRM5, KIAA2012, ZC3H11D, RP5-1063M23.3, ZNF200, MIPOL1,
ZNF585A, ATP5F1AP10, PPP5D1P, POU5F2, CHMP1B2P, RP11-460G11.2, ZNF780A, LHFPL5, GPR137C, OR7A5, OLA1P3, NTRK3, CORIN, RP11-484L7.2, ERVW-1, USP33, RP11-453N18.1, ZNF37A, CNGB1, REDIC1, FYB2, DNAJC10, RP1-76C18.1, KYNU, TBCK,
CTD-2554C21.2, KIAA1328, ALG9, ATP9B, REXO1L1P, TTC34, CSMD2, TIGD1, SHISA9, ZNF280D, FRK, HTN1, TBC1D32, USH2A, LPAL2, FAM111B, INO80C, AC008565.1, KLRD1, NRXN1, UTS2B, GLB1L3, RNASEL, CCDC83, TNR,
AC073333.1, KPNA5, CFAP92, ASB3, ANKAR, TCAF2, ZNF37BP, SERTAD4BP, DNAI4, GSTO2, ZNF124, ADCY2, GVQW1, ADAMTSL3, PCDHA4, CLLU1, CLASP2, INSL4, POU2AF1, DELEC1, QTMAN, CTCFL, RP11-678L1.1, ABCC9, DYDC2,
B3GAT1, TMCO5A, ARHGAP28, RP11-646I6.3, PDZD9, FOXD4L5, AC004076.7, SPINK9, BEND6, FAM241A, SULT1B1, KRABD5, CCDC91, DNAH6, APLF, MROH7, WDR87, SZT2, MTCO1P1, TMEM212, METTL8, ODF2L, ATXN3, ZNF365, EFCAB5,
ADGRG4, RP11-203I2.2, ZNF571, RP11-526A4.1, ZNF470, ZAN, NFX1, CECR7, RDH16, RP11-484L7.1, AC017081.1, AC017081.3, WHAMMP2, RP11-726G1.1, AP000705.8, RP11-15J10.8, WTIP, SEC14L5, CCDC144BP, AC009299.4, SERPINA10, PPIP5K2, NWD1, FAM169BP, CLN5,
TBC1D29P, RP1L1, USP17L2, SYN3, B4GALNT2, DNAH12, MOSPD2, FCRL3, ABCA9, RP11-169L17.3, GOLGA6L6, UGGT2, SPATA31B1P, KCNE4, DNAH3, RP11-124L9.2, CHIAP2, NAPG, FCRL5, LINC00680, RP5-1000K24.2, ST8SIA1, HLA-L, CCDC90B, AL136097.1,
EFCAB12, SPATA6, ICA1L, WFDC1, RP11-574M7.1, ANKRD20A3P, FAM47E, ATP10B, WDPCP, CACNB4, ABCC12, ANKRD20A8P, AC079753.4, RYR3, GRM7, MBD5, C12orf76, WHAMMP3, TESPA1, USP6, PRNT, ZNF717, SLC38A6, ROCK1P1, AGBL1
